# granulocyte colony-stimulating factor signaling pathway

Organism: Macaca mulatta
Source: Gene Ontology annotations
Aspect: biological process
Evidence codes: IBA biological aspect of ancestor; IEA electronic annotation

The series of molecular signals initiated by the binding of the cytokine granulocyte colony-stimulating factor (G-CSF) to its receptor on the surface of a target cell, and ending with the regulation of a downstream cellular process, e.g. transcription. G-CSF binds to the receptor (CSF3R).

Genes annotated directly (4):
- CSF3 (colony stimulating factor 3): involved in, IBA; IEA
- HAX1 (HCLS1 associated protein X-1): involved in, IBA; IEA
- HCLS1 (hematopoietic cell-specific Lyn substrate 1): involved in, IEA
- JAGN1 (jagunal homolog 1): involved in, IBA; IEA

Identifier: GO:0038158
Synonyms: CSF3 signaling pathway; G-CSF receptor signaling pathway; G-CSF signaling pathway; granulocyte colony-stimulating factor receptor signaling pathway
Parent terms: is a cytokine-mediated signaling pathway
